# iron-sulfur cluster binding

Organism: Canis lupus familiaris
Source: Gene Ontology annotations
Aspect: molecular function
Evidence codes: IBA biological aspect of ancestor; IEA electronic annotation

Binding to an iron-sulfur cluster, a combination of iron and sulfur atoms.

Genes annotated directly (3):
- NUBP1 (NUBP iron-sulfur cluster assembly factor 1, cytosolic): enables, IEA; IBA
- NUBP2 (NUBP iron-sulfur cluster assembly factor 2, cytosolic): enables, IEA; IBA
- BOLA2B (bolA family member 2B): enables, IBA; IEA

Genes annotated directly: enables, IEA (27):
- A0A8I3NLQ4
- A0A8I3Q3N7
- A0A8I3S1H7
- AOX2 (aldehyde oxidase 2)
- AOX4 (aldehyde oxidase 4)
- CDK5RAP1 (CDK5 regulatory subunit associated protein 1)
- CDKAL1 (CDK5 regulatory subunit associated protein 1 like 1)
- CIAPIN1 (cytokine induced apoptosis inhibitor 1)
- DPYD (dihydropyrimidine dehydrogenase)
- ELP3 (elongator acetyltransferase complex subunit 3)
- ETFDH (electron transfer flavoprotein dehydrogenase)
- FDX1 (ferredoxin 1)
- FDX2 (ferredoxin 2)
- ISCA1 (iron-sulfur cluster assembly 1)
- ISCA2 (iron-sulfur cluster assembly 2)
- ISCU (iron-sulfur cluster assembly enzyme)
- LIAS (lipoic acid synthetase)
- LOC479708 (S-adenosyl-L-methionine-dependent tRNA 4-demethylwyosine synthase TYW1)
- MOCS1 (molybdenum cofactor synthesis 1)
- NDUFS1 (NADH:ubiquinone oxidoreductase core subunit S1)
- NDUFS7 (NADH:ubiquinone oxidoreductase core subunit S7)
- NFU1 (NFU1 iron-sulfur cluster scaffold)
- NUBPL (NUBP iron-sulfur cluster assembly factor, mitochondrial)
- RSAD1 (radical S-adenosyl methionine domain containing 1)
- RSAD2 (radical S-adenosyl methionine domain containing 2)
- SDHB (succinate dehydrogenase complex iron sulfur subunit B)
- XDH (xanthine dehydrogenase)

Further genes annotated to more specific terms (23):
- A0A8I3NVJ4
- RTEL1 (regulator of telomere elongation helicase 1)
- CISD1 (CDGSH iron sulfur domain 1)
- ACO2 (aconitase 2)
- A0A8I3MXI0
- NTHL1 (nth like DNA glycosylase 1)
- POLR3F (RNA polymerase III subunit F)
- CISD3 (CDGSH iron sulfur domain 3)
- EXO5 (exonuclease 5)
- NDUFV1 (NADH:ubiquinone oxidoreductase core subunit V1)
- MUTYH (mutY DNA glycosylase)
- METTL17 (methyltransferase like 17)
- CISD2 (CDGSH iron sulfur domain 2)
- DNA2 (DNA replication helicase/nuclease 2)
- NDUFS8 (NADH:ubiquinone oxidoreductase core subunit S8)
- FXN (frataxin)
- UQCRFS1 (ubiquinol-cytochrome c reductase, Rieske iron-sulfur polypeptide 1)
- PRIM2 (DNA primase subunit 2)
- A0A8I3PMH8
- IREB2 (iron responsive element binding protein 2)
- CMAH (cytidine monophospho-N-acetylneuraminic acid hydroxylase)
- RFESD (Rieske Fe-S domain containing)
- ACO1 (aconitase 1)

Identifier: GO:0051536
Synonyms: Fe/S binding; iron sulfur cluster binding; iron sulphur cluster binding; iron-sulphur cluster binding
Parent terms: is a metal cluster binding
Child terms with annotated genes: 2 iron, 2 sulfur cluster binding (23); 3 iron, 4 sulfur cluster binding (1); 4 iron, 4 sulfur cluster binding (28)
